Organism: Caenorhabditis elegans
Source: WormBase anatomy annotations

Genes expressed here (1):
- unc-45 (UNC-45/Cro1/She4 central domain-containing protein): WBPaper00003891

Structure: caudal longitudinal muscle right
Caudal longitudinal male muscle
Identifier: WBbt:0003783
Parent terms: is a caudal longitudinal muscle
